Organism: Xenopus laevis
Source: Alliance of Genome Resources disease annotations
Evidence codes: IEA electronic annotation

Associated genes (2):
- pax6.L (paired box 6 L homeolog): implicated via orthology, IEA based on PAX6 (Hsa)
- pax6.S (paired box 6 S homeolog): implicated via orthology, IEA based on PAX6 (Hsa)

Further genes annotated to more specific terms (4):
b3glct.L b3glct.S cyp1b1.L cyp1b1.S

Disease: anterior segment dysgenesis 5
An anterior segment dysgenesis that has material basis in heterozygous mutation in the PAX6 gene on chromosome 11p13.
Identifier: DOID:0080610
Synonyms: anterior segment dysgenesis 5, multiple subtypes; anterior segment dysgenesis 5, multiple types; anterior segment dysgenesis 5, Peters anomaly subtype; ASGD5
Parent terms: is a anterior segment dysgenesis
Child terms with annotated genes: Peters anomaly (4)
